Transcription factor: WT1 (WT1 transcription factor)
Species: Homo sapiens
Database: ChEA3 tissue library, lung
Content: genes co-expressed with the factor in samples of this tissue

Co-expressed genes (300):
GBX2, RP11-474G23.1, AC005307.3, AC006486.9, CTD-2139B15.1, DHX37, PITX3, KIF4B, RP11-49P4.7, VAX2, CALR3, HJURP, AC006538.4, RP11-109L13.5, DDX12P, OR8B9P, MAP3K14, OR10AE3P, LRPPRC, CT62, DAP3, H2BC13, CTB-14A14.2, BOLA2P1, H2AC3P,
AC145212.1, GATA4, HAPLN2, EXOSC3, AURKB, PTCD3, CDCA3, ADRA2C, CTB-60B18.22, UNCX, RP11-475E11.9, RP5-862P8.3, DAMA-236L13.20, NOP2, RTEL1, CRH, ZNRF2P3, TROAP, KCNK15, H2AC10P, AF131216.1, WDR4, WDR70, CTPS1, RCC1,
ABCC11, ID3, EMG1, KLF2P3, RBM15, RRP7BP, TAF13, DDX27, MEOX1, RAD51AP1, SLC45A1, RBM19, UFSP1, GARIN5A, TEKT4P2, H2BC7, MYBBP1A, C19orf81, GPHN, TRMT11, ATXN7L2, KHDC4, RP11-977G19.10, CCDC137, VSIG8,
AC018712.2, RP11-96L14.8, DNAJC11, ADGRF3, CDCA2, PSMD1, H2BC15, DNAAF19, AC004987.10, ACAD9, ST7L, H2BC4, H2AC11, RP11-77K12.1, ALG8, MAGOHB, RPS6KB2, PMS2P4, SACK1D, HOXD11, TCHH, HCG4P5, AJM1, CCR10, TPM3,
RBM39, PUS1, H3C8, PUS7, RP11-22B23.1, PPAN, SYCP2L, MECR, PMS2P1, MCM10, TFPI2, MELK, UBE2C, PMS2, RFC5, KCTD13, DBF4B, RRM2, NUP43, HNRNPA2B1, CCDC142, RP11-1021N1.1, RP1-169K13.3, FOXL2, H4C3,
NUP35, PDSS1, RP11-53M11.5, TRAIP, RMND1, PEX14, GAPDH, DDX31, ZNF786, CKS1B, CDC6, TFAP2A, TGIF1, TMEM217, NPY, H4C16, XXBAC-BPG246D15.9, NOP58, USP39, CIP2A, LNP1, FOXO1B, RNGTT, TIGAR, THUMPD2,
AC141586.5, CHTF18, PAX3, RAD54L, PHF20, FANCA, SRSF2, BRME1, ANKRD63, ITFG2, ARHGEF39, MNAT1, PHOSPHO2, IFT80, METTL1, UTP14A, IGHMBP2, SRBD1, SART3, RP11-33B1.1, CPNE8, PRKDC, RP11-140C5.3, ISL2, PIBF1,
FIGNL2, IGF2BP3, TBX20, ANAPC7, PMF1-BGLAP, RPS21, KLF14, TFAP2C, DNAJA1, H4C8, ARL14, FAM43B, WRAP53, NLRP14, BUB1, SEMA3C, CLTA, PRPF38B, AL121578.7, RP11-196G11.1, FAM117A, SRSF10, DCUN1D4, GDF9, DDN,
CGAS, CDCA8, TEDC1, MCIDAS, DLX2, RFC3, DIAPH3, RP11-613H2.3, GCFC2, RP11-209A2.1, C5orf34, RP11-446E24.4, GJB7, RBM14-RBM4, CROCCP2, H4C5, SHC1, GPR19, TEAD4, RP11-262H14.5, POLR1E, PKMYT1, TAF2, ERCC6L, AURKA,
CTD-3105H18.16, FBF1, RP1-34B20.21, PANK4, ARMH4, RRP9, FBXO47, MYO19, NDOR1, WDR62, HELLS, CLNS1A, PPP6R3, MRPS30, RPS15, NOM1, FANCG, RAD1, NAGS, UBE2S, RIC8B, RNF216, MATN1, PPAT, BCL2L12,
ZC3HC1, PPIA, KREMEN2, UTP15, SLC4A7, ZNF586, ENO3, UBE2T, OTP, SMG5, CEP128, RP1-313L4.4, NPHP3-ACAD11, HROB, NDUFC2-KCTD14, SUV39H2, MAT2A, SOX3, POLR2A, PARPBP, RP5-874C20.8, PRPF18, TATDN1, EXOSC10, CTC-512J12.6,
NOL10, L3HYPDH, MYPN, DCAF8, POLR3B, AC104532.2, CLPB, SPMAP2L, CTNNBL1, GFM1, FAM86GP, AFG2A, MAGOH, POLR2D, RNF121, DDX46, CSTF3, RIPPLY2, THADA, NOS2P1, C9orf43, POLQ, MORN1, TRIM37, TOE1
